GOBP_NEGATIVE_REGULATION_OF_CHROMOSOME_ORGANIZATION
Homo sapiens, MSigDB 2026.2.Hs, GO biological process

negative regulation of chromosome organization

Exact source: GO:2001251

Members (107):
- ACD (ACD shelterin complex subunit and telomerase recruitment factor)
- ANAPC15 (anaphase promoting complex subunit 15)
- APC (APC regulator of Wnt signaling pathway)
- ATM (ATM serine/threonine kinase)
- ATRX (ATRX chromatin remodeler)
- AURKB (aurora kinase B)
- AURKC (aurora kinase C)
- BAZ1B (bromodomain adjacent to zinc finger domain 1B)
- BIRC5 (baculoviral IAP repeat containing 5)
- BUB1 (BUB1 mitotic checkpoint serine/threonine kinase)
- BUB1B (BUB1 mitotic checkpoint serine/threonine kinase B)
- BUB3 (BUB3 mitotic checkpoint protein)
- CCNB1 (cyclin B1)
- CDC20 (cell division cycle 20)
- CDCA8 (cell division cycle associated 8)
- CDK5RAP2 (CDK5 regulatory subunit associated protein 2)
- CENPF (centromere protein F)
- CTC1 (CST telomere replication complex component 1)
- CTPS1 (CTP synthase 1)
- DCP2 (decapping mRNA 2)
- DUSP1 (dual specificity phosphatase 1)
- DYNC1H1 (dynein cytoplasmic 1 heavy chain 1)
- DYNC1I1 (dynein cytoplasmic 1 intermediate chain 1)
- DYNC1I2 (dynein cytoplasmic 1 intermediate chain 2)
- DYNC1LI1 (dynein cytoplasmic 1 light intermediate chain 1)
- DYNLL1 (dynein light chain LC8-type 1)
- DYNLL2 (dynein light chain LC8-type 2)
- DYNLRB1 (dynein light chain roadblock-type 1)
- DYNLRB2 (dynein light chain roadblock-type 2)
- DYNLT1 (dynein light chain Tctex-type 1)
- DYNLT3 (dynein light chain Tctex-type 3)
- EP300 (EP300 lysine acetyltransferase)
- ERCC1 (ERCC excision repair 1, endonuclease non-catalytic subunit)
- ERCC4 (ERCC excision repair 4, endonuclease catalytic subunit)
- ESPL1 (extra spindle pole bodies like 1, separase)
- EXOSC10 (exosome component 10)
- FBXO5 (F-box protein 5)
- GEN1 (GEN1 structure-specific endonuclease)
- GNL3L (G protein nucleolar 3 like)
- HASPIN (histone H3 associated protein kinase)
- HNRNPA1 (heterogeneous nuclear ribonucleoprotein A1)
- HNRNPC (heterogeneous nuclear ribonucleoprotein C)
- HNRNPU (heterogeneous nuclear ribonucleoprotein U)
- IK (IK cytokine)
- INCENP (inner centromere protein)
- KLHL22 (kelch like family member 22)
- KNL1 (kinetochore scaffold 1)
- KNTC1 (kinetochore associated 1)
- LCMT1 (leucine carboxyl methyltransferase 1)
- MAD1L1 (mitotic arrest deficient 1 like 1)
- MAD2L1 (mitotic arrest deficient 2 like 1)
- MAD2L1BP (MAD2L1 binding protein)
- MAD2L2 (mitotic arrest deficient 2 like 2)
- MCRS1 (microspherule protein 1)
- NAA10 (N-alpha-acetyltransferase 10, NatA catalytic subunit)
- NAT10 (N-acetyltransferase 10)
- NBN (nibrin)
- NDC80 (NDC80 kinetochore complex component)
- NUF2 (NUF2 component of NDC80 kinetochore complex)
- PARP1 (poly(ADP-ribose) polymerase 1)
- PARP3 (poly(ADP-ribose) polymerase family member 3)
- PIF1 (PIF1 5'-to-3' DNA helicase)
- PINX1 (PIN2 (TERF1) interacting telomerase inhibitor 1)
- PLK1 (polo like kinase 1)
- PML (PML nuclear body scaffold)
- POT1 (protection of telomeres 1)
- PRAP1 (proline rich acidic protein 1)
- PRP4K (pre-mRNA processing factor kinase PRP4K)
- RAD21 (RAD21 cohesin complex component)
- RAD50 (RAD50 double strand break repair protein)
- RTEL1 (regulator of telomere elongation helicase 1)
- SETMAR (SET and mariner transposase domain methyltransferase)
- SKA1 (spindle and kinetochore associated complex subunit 1)
- SKA3 (spindle and kinetochore associated complex subunit 3)
- SLX1A (structure-specific endonuclease subunit SLX1A)
- SLX1B (structure-specific endonuclease subunit SLX1B)
- SLX4 (SLX4 structure-specific endonuclease subunit)
- SMARCA5 (SNF2 related chromatin remodeling ATPase 5)
- SMG6 (SMG6 nonsense mediated mRNA decay factor)
- SPC24 (SPC24 component of NDC80 kinetochore complex)
- SPC25 (SPC25 component of NDC80 kinetochore complex)
- SPDL1 (spindle apparatus coiled-coil protein 1)
- SRC (SRC proto-oncogene, non-receptor tyrosine kinase)
- STN1 (STN1 subunit of CST complex)
- TEN1 (TEN1 subunit of CST complex)
- TENT4B (terminal nucleotidyltransferase 4B)
- TERF1 (telomeric repeat binding factor 1)
- TERF2 (telomeric repeat binding factor 2)
- TERF2IP (TERF2 interacting protein)
- TEX14 (testis expressed 14, intercellular bridge forming factor)
- TINF2 (TERF1 interacting nuclear factor 2)
- TNKS (tankyrase)
- TNKS2 (tankyrase 2)
- TP53 (tumor protein p53)
- TPR (translocated promoter region, nuclear basket protein)
- TRIP13 (thyroid hormone receptor interactor 13)
- TRIR (telomerase RNA component interacting RNase)
- TTK (TTK protein kinase)
- USP44 (ubiquitin specific peptidase 44)
- WAPL (WAPL cohesin release factor)
- XRCC1 (X-ray repair cross complementing 1)
- XRCC3 (X-ray repair cross complementing 3)
- XRN1 (5'-3' exoribonuclease 1)
- ZNF207 (zinc finger protein 207)
- ZW10 (zw10 kinetochore protein)
- ZWILCH (zwilch kinetochore protein)
- ZWINT (ZW10 interacting kinetochore protein)
